Organism: Homo sapiens
Source: Harmonizome dataset PFOCR Pathway Figure Associations 2023
Set type: pathway

Genes (10):
PIN1 RICTOR MTOR ALK CDK1 MYCN IGF1R GSK3A PDK1 PDK2

Set: PMC2904682__F1
Schematic model of regulatory pathways involved in Mycn stabilization (Pathway Figure Optical Character Recognition, )
Study: PMC2904682
Link: https://pfocr.wikipathways.org/figures/PMC2904682__F1.html
